Organism: Bos taurus
Source: Gene Ontology annotations
Aspect: molecular function
Evidence codes: IEA electronic annotation

Genes annotated directly (1):
- PTPRB (protein tyrosine phosphatase receptor type B): enables, IEA

GO term: transmembrane receptor protein tyrosine kinase inhibitor activity
Binds to and stops, prevents or reduces the activity of a transmembrane receptor protein tyrosine kinase.
Identifier: GO:0030293
Parent terms: is a protein tyrosine kinase inhibitor activity; is a signaling receptor inhibitor activity
